Relations of Homo sapiens TAPBPL in curated interaction databases, through Pathway Commons

TAPBPL interacts with ADAMTSL4 (BioGRID) [PMID 25416956]; B2M (IntAct) [PMID 26439010]; CYSRT1 (IntAct/BioGRID) [PMID 32296183]; ETFB (IntAct) [PMID 26439010]; HLA-A (IntAct/BioGRID) [PMID 24163410, 26439010, 34591642, 36136978]; HLA-B (IntAct) [PMID 26439010]; HLA-F (IntAct) [PMID 26439010]; HNF4A (BIND) [PMID 14988562]; HSP90AA1 (IntAct) [PMID 26439010]; KRT31 (IntAct/BioGRID) [PMID 25416956, 32296183]; KRT34 (IntAct/BioGRID) [PMID 32296183]; KRT35 (IntAct/BioGRID) [PMID 32296183]; KRT40 (BioGRID) [PMID 25416956]; KRTAP10-7 (BioGRID) [PMID 25416956]; KRTAP10-8 (IntAct/BioGRID) [PMID 32296183]; MIS18A (IntAct) [PMID 26439010]; MOV10 (IntAct) [PMID 26439010]; NBPF19 (BioGRID) [PMID 32296183]; NOTCH2NLA (BioGRID) [PMID 32296183]; NOTCH2NLC (IntAct) [PMID 32296183]; PM20D2 (IntAct/BioGRID) [PMID 32296183]; PPIA (IntAct) [PMID 26439010]; SMC2 (IntAct) [PMID 26439010]; TCF4 (IntAct/BioGRID) [PMID 25416956, 32296183]; TEPSIN (IntAct/BioGRID) [PMID 32296183].
TAPBPL interacts with TRIM67 (BioGRID) [PMID 36215168].